# negative regulation of cytoplasmic pattern recognition receptor signaling pathway

Organism: Canis lupus familiaris
Source: Gene Ontology annotations
Aspect: biological process
Evidence codes: IEA electronic annotation

Any process that stops, prevents, or reduces the frequency, rate or extent of the series of a cytoplasmic pattern recognition receptor signaling pathway.

Genes annotated directly: involved in, IEA (7):
- TSPAN6 (tetraspanin 6)
- ITCH (itchy E3 ubiquitin protein ligase)
- MARCHF5 (membrane associated ring-CH-type finger 5)
- SEC14L1 (SEC14 like lipid binding 1)
- TAX1BP1 (Tax1 binding protein 1)
- TARBP2 (TARBP2 subunit of RISC loading complex)
- RNF39 (ring finger protein 39)

Further genes annotated to more specific terms (39):
ZNFX1, ABHD8, GRAMD4, NLRC3, SMPDL3A, GPATCH3, MEFV, PPT1, DHX58, PRMT5, F2RL1, FBXL2, BANF1, TRIM65, PARP1, CPTP, UFD1, TREM2, TRIM11, SPSB3, ERBIN, NLRX1, PELI2, ABHD17A, PTPRS,
TREX1, FAM120A, PTPN22, TKFC, AARS2, PLD4, ZDHHC12, RIOK3, NPLOC4, CARD8, LYPLAL1, RNF125, OGT, PLD3

Identifier: GO:0039532
Synonyms: negative regulation of cytosolic pattern recognition receptor signaling pathway
Parent terms: is a negative regulation of immune system process; is a regulation of cytoplasmic pattern recognition receptor signaling pathway; is a negative regulation of intracellular signal transduction
Regulates: negatively regulates cytoplasmic pattern recognition receptor signaling pathway
Child terms with annotated genes: negative regulation of toll-like receptor 3 signaling pathway (1); negative regulation of toll-like receptor 9 signaling pathway (5); negative regulation of MDA-5 signaling pathway (3); negative regulation of RIG-I signaling pathway (7); negative regulation of nucleotide-binding domain, leucine rich repeat containing receptor signaling pathway (2); negative regulation of inflammasome-mediated signaling pathway (14); negative regulation of cGAS/STING signaling pathway (9)
